Cell type: Plasmacytoid dentritic cells, Skin
Species: Homo sapiens
Database: singleCellBase
Papers: A Cancer Cell Program Promotes T Cell Exclusion and Resistance to Checkpoint Blockade | Transcriptome landscape of myeloid cells in Human skin reveals diversity, rare populations and putative DC progenitors
Tissue: Skin

Markers, PMID 30388455 (19):
CCR7, CD1A, CD1B, CD1C, CD4, CD40, CD80, CD83, CD86, CD8A, CLEC4C, CMKLR1, IL3RA, ITGA4, ITGAM, ITGAX, NRP1, PDCD1LG2, TLR9

Markers, PMID 31836271 (1):
- NRP1 (neuropilin 1)
